Organism: Homo sapiens
Source: ChEA3 tissue library, muscle
Content: genes co-expressed with the factor in samples of this tissue

Co-expressed genes (300):
TCP11L2 MBNL1 PCMTD1 SNX13 MED13 VPS13A UBR2 PTPN4 N4BP2L2 RALGAPA1 ANKAR BRD10 PTPDC1 ROCK2 SPPL2A FBXW7 HECTD1 ELK4 ATG2B FNIP1 CEP350 USP15 VPS13C CNST PURA
PYGO1 SMAD4 HOOK3 KLHL24 ZC3H12C CDKAL1 RB1CC1 WDR7 FBXL4 JAK2 MAP3K2 TDRD3 USF3 ZBTB20 ELF2 CEP85L BRWD1 NR3C1 HERC1 ZBTB44 DPP8 ZNF577 PEX13 PPM1A MIGA1
B3GALNT2 ZFX PRKG1 VCPIP1 BICRAL AKAP9 LNPEP NR1D2 ZNF780B RNF13 KANSL1L MLH3 IKZF2 RICTOR METTL25 RP11-213G2.3 MORC3 TRAPPC11 BLTP1 CLIP4 ATP8A1 ZNF573 CNOT4 RIF1 CCSER2
MIA2 CLIP1 ZNF680 ANO6 USP47 PRKAA2 ZNF17 ZNF790 TNKS2 VPS13D PCM1 MAP2K6 HELZ KRIT1 ZNF33A RNF180 APPL1 ACOX1 MRPS30 USP24 ZC3H6 GOLGA4 IBTK CRYBG3 NEK10
CACNA2D1 SENP6 FILIP1L SAR1B PCNX1 RC3H1 MYO9A SLCO5A1 ASH1L ZNF782 TOGARAM1 PCDHGB8P CACUL1 ABCA5 SPG11 NUDT13 GPATCH2L VEZT F8 ANO5 HCFC2 HIVEP2 STYX TTC21B PHC3
ANKRD12 IDE UBE3A DYRK1A APC DPH6 SP4 LMBRD2 RPS6KA3 CLASP2 ESR1 ZFYVE9 TRIP11 ZBTB38 ZNF25 ATG14 USO1 VWA8 PUS10 ZNF407 PPM1L FYTTD1 PDE4D UBN2 RORA
RNF169 RP11-176H8.1 ERBIN OMA1 ZNF248 SPAG9 GCFC2 NFIB PDE7A SLC49A4 MKLN1 ICE2 JMY KPNA4 NFIA IGIP STX17 YTHDC2 PPP1R3A CAMSAP2 AC096949.1 ZNF148 HIPK3 TMEM14EP ZNF398
APLF HSPBAP1 FAM185A ZNF91 ENDOD1 FSD1L PKD2L2 MTMR10 EXOC6 RP11-18B3.2 BLTP3B BIRC6 ETFBKMT KLHL28 DMXL1 SAMD8 ZNF808 DMD INO80D REV1 CREBRF CPED1 FGD4 ZNF510 AGBL1
LTN1 DDI2 NHLRC2 ZBTB11 RALGAPA2 GPR18 USP54 CCDC7 PSME4 DOP1A RMND5A ZYG11B RASSF9 PPP2R3A OXNAD1 DCUN1D1 DENND4A NR3C2 EGF ATP8A2P2 AC013461.1 SIM1 USP25 RP11-274B21.1 AOPEP
SOS2 TAS2R30 KCNRG ADAM20 LIFR KCNJ2 PIAS2 CRBN VPS8 ZNF460 KLHDC1 MTPAP SRMP2 UBR3 AGTPBP1 ZBED6 ARHGAP10 KIF1B RNF19A USP13 LNPK PCDHGA8 USP34 DENND1B ZCCHC4
NEB ZXDA RFX7 LARP4 BMP2KL MAP4K3 SWT1 GPBP1L1 DIAPH2 NAA16 ZNF181 SIX4 ARFGEF1 SLC7A2 CLCC1 SLMAP UBR1 CHD9 BRAF EXOC8 AC006994.1 KLHL8 MED13L GIN1 CTD-2540L5.9
GS1-115G20.2 CLASP1 RP11-18B3.3 UBR5 ZDHHC2 ARHGEF12 PPP3CC RAB21 TENT2 PCDHGB9P MKRN5P CMYA5 TUT4 RNF115 ARK2N GREB1L DOCK4 RAB11FIP1P1 SYNE1 KMT2C LATS1 TSPYL6 STON2 NBEAL1 PATJ

Transcription factor: MBNL2 (muscleblind like splicing regulator 2)
